Organism: Homo sapiens
Source: Harmonizome
Disease-gene interactions from manually curated literature

## Erythrocytosis, Familial, 2
Genes: VHL, ECB2

## Deafness, Autosomal Recessive 31
Genes: WHRN

## Paroxysmal nonkinesigenic dyskinesia
Genes: PNKD

## Cardiomyopathy, Familial Hypertrophic, 15
Genes: VCL

## Gingival Hypertrophy
Genes: ANTXR2

## Keratoderma palmoplantar deafness
Genes: GJB2

## Molybdenum cofactor deficiency
Absence of molybdenum cofactor(2-), a cofactor for enzymes including sulfite oxidase, xanthine oxidoreductase, and aldehyde oxidase. (Human Phenotype Ontology, HP_0003570)
Genes: MOCS2, MOCS1, GPHN

## Microphthalmia, Isolated, with Coloboma 5
Genes: SHH

## Glycogen Storage Disease 0, Liver
Genes: GYS2

## Opitz GBBB Syndrome, X-Linked
Genes: MID1

## Cytochrome-c Oxidase Deficiency
Genes: TACO1, SCO2, COX6B1, FASTKD2

## Thiamine Deficiency
Genes: SERPINA1

## Hydrolethalus Syndrome 1
Genes: HYLS1

## Laryngo onycho cutaneous syndrome
LOC syndrome is a subtype of junctional epidermolysis bullosa (JEB, see this term) characterized by an altered cry in the neonatal period and by aberrant production of granulation tissue in particular affecting the upper airway tract, conjunctiva and periungual/subungual sites. (Orphanet Rare Disease Ontology, Orphanet_2407)
Genes: LAMA3

## Amyotrophic Lateral Sclerosis 10
A type of ALS caused_by mutation located_in TARDBP gene located_in chromosome 1. (Human Disease Ontology, DOID_0060201)
Genes: TARDBP

## Tuberous Sclerosis 2
Genes: IFNG, TSC2

## Alzheimer Disease 13
Genes: AD13

## Frontonasal dysplasia
Genes: IRX5, EFNB1

## Ectodermal Dysplasia, Anhidrotic, With T-Cell Immunodeficiency, Autosomal Dominant
Genes: NFKBIA

## Cardiomyopathy, Dilated, 1o
Genes: ABCC9

## Retinal Vein Occlusion
Genes: ITGA2, VEGFA, F5

## IMMUNE RESPONSE TO SYNTHETIC POLYPEPTIDE--IRGAT
Genes: IGAT

## Atrial Fibrillation, Familial, 4
Genes: KCNE2

## Spondyloepimetaphyseal Dysplasia, Missouri Type
A spondyloepimetaphyseal dysplasia that has_material_basis_in mutations in the MMP13 gene which results_in a pear-shaped vertebrae, abnormal metaphyseal changes, and genu varum deformities. (Human Disease Ontology, DOID_0080030)
Genes: MMP13

## Osteopetrosis, Autosomal Recessive 6
Genes: PLEKHM1

## Deafness, Aminoglycoside-Induced
Genes: TRMU

## Porphyrias
Genes: ALAS1, HMOX1

## Neoplasms, Neuroepithelial
Genes: MGMT

## Crouzon Syndrome With Acanthosis Nigricans
Genes: FGFR3

## Ciliary Dyskinesia, Primary, 13
Genes: DNAAF1


Collection: CTD Gene-Disease Associations
